PD226049
Homo sapiens, Probes & Drugs

Targets (7):
- ALDH1A1 (aldehyde dehydrogenase 1 family member A1): biochemical pActivity 5.35
- KMT2A (lysine methyltransferase 2A): biochemical pActivity 4.95
- LMNA (lamin A/C): biochemical pActivity 6.25
- MAPT (microtubule associated protein tau): biochemical pActivity 4.9
- MEN1 (menin 1): biochemical pActivity 4.95
- POLB (DNA polymerase beta): biochemical pActivity 4.1
- RORC (RAR related orphan receptor C): biochemical pActivity 4.97
